Organism: Gallus gallus
Source: Gene Ontology annotations
Aspect: molecular function
Evidence codes: IEA electronic annotation

Genes annotated directly: enables, IEA (4):
AR LOC428250 POU2AF1 NFKBIZ

GO term: POU domain binding
Binding to a POU domain of a protein. The POU domain is a bipartite DNA binding domain composed of two subunits separated by a non-conserved region of 15-55 amino acids; it is found in several eukaryotic transcription factors.
Identifier: GO:0070974
Parent terms: is a protein domain specific binding
